Disease: congenital disorder of glycosylation Il
Species: Danio rerio
Database: Alliance of Genome Resources disease annotations
Description: A congenital disorder of glycosylation I that is characterized by progressive microcephaly, hypotonia, developmental delay, drug-resistant infantile epilepsy, and hepatomegaly and has material basis in homozygous mutation in the ALG9 gene on chromosome 11q23.
Identifier: DOID:0080564
Synonyms: ALG9 CONGENITAL DISORDER OF GLYCOSYLATION; CDG1L; CDG Il; CDGIl; congenital disorder of glycosylation 1l; congenital disorder of glycosylation, type 1L
Parent terms: is a congenital disorder of glycosylation type I; is a autosomal recessive disease
Evidence codes: IEA electronic annotation

Associated genes (1):
- alg9 (ALG9 alpha-1,2-mannosyltransferase): implicated via orthology, IEA based on ALG9 (Hsa)
